microRNA set: CYYR1
Species: Homo sapiens
Database: miEAA, NPInter mature

microRNAs (17):
hsa-miR-132-3p, hsa-miR-200b-3p, hsa-miR-200c-3p, hsa-miR-212-3p, hsa-miR-3121-3p, hsa-miR-335-3p, hsa-miR-425-3p, hsa-miR-4276, hsa-miR-429, hsa-miR-452-3p, hsa-miR-514a-3p, hsa-miR-514b-3p, hsa-miR-548c-3p, hsa-miR-570-3p, hsa-miR-586, hsa-miR-655-3p, hsa-miR-873-5p
